Organism: Rattus norvegicus
Source: Gene Ontology annotations
Aspect: biological process
Evidence codes: ISO sequence orthology; ISS sequence or structural similarity

Genes annotated directly (1):
- Cuzd1 (CUB and zona pellucida-like domains 1): involved in, ISS; ISO

GO term: trypsinogen activation
The proteolytic processing of trypsinogen to the active form, trypsin.
Identifier: GO:0032023
Synonyms: cleavage of trypsinogen to trypsin
Parent terms: is a zymogen activation
